meiotic recombination initiation complex
Homo sapiens, Harmonizome dataset COMPARTMENTS Text-mining Protein Localization Evidence Scores

A protein complex that initiates the formation of double-strand breaks (DSBs) required for meiotic recombination. Consists of a protein that catalyses formation of the double-strand breaks (Spo11 in S. cerevisiae and Rec12 in S. pombe), and a number of accessory proteins. (Gene Ontology, GO_0035808)

Set type: cellular component
Association: protein-cellular component associations from automated text-mining of biomedical literature
Measurement: association by text-mining

Genes (13):
SPO11 SKIC8 FKBP2 APPL1 SETD1A TRIP13 ATR EIF4E DBF4 CDC7 H3-7 H3-3A H3-3B
